Organism: Drosophila melanogaster
Source: Gene Ontology annotations
Aspect: biological process
Evidence codes: IBA biological aspect of ancestor; IDA direct assay; IEA electronic annotation; IGI genetic interaction; IMP mutant phenotype

Genes annotated directly (8):
- Clk (Clock): involved in, IMP PMID:17635913; IMP PMID:27489346; IMP PMID:29174887; IDA (has input mir-276b) PMID:33131172; 3 more
- cry (cryptochrome): involved in, IGI with Rh7 PMID:28489826; IMP PMID:28489826; IBA
- cwo (clockwork orange): involved in, IMP PMID:18375860
- cyc (cycle): involved in, IMP PMID:17635913
- Kdm5 (Lysine demethylase 5): involved in, IMP PMID:21960634
- nej (nejire): involved in, IMP PMID:17635913
- per (period): involved in, IMP PMID:29174887; IBA
- phr6-4 ((6-4)-photolyase): involved in, IBA

GO term: circadian regulation of gene expression
Any process that modulates the frequency, rate or extent of gene expression such that an expression pattern recurs with a regularity of approximately 24 hours.
Identifier: GO:0032922
Parent terms: is a circadian rhythm; is a regulation of gene expression
